# BL2805 (UBR5)

Organism: Homo sapiens
Source: Harmonizome dataset NURSA Protein Complexes
Set type: protein complex
Association: protein-protein complex associations by identification of protein in complex recovered using IP-MS
Measurement: protein complex by immuno-precipitation followed by mass spectrometry

Genes (140):
- RPLP1 (ribosomal protein lateral stalk subunit P1)
- RPS9 (ribosomal protein S9)
- SRRM2 (serine/arginine repetitive matrix 2)
- TUBB4B (tubulin beta 4B class IVb)
- SF3B1 (splicing factor 3b subunit 1)
- TRIP13 (thyroid hormone receptor interactor 13)
- EXOSC9 (exosome component 9)
- MKI67 (marker of proliferation Ki-67)
- RPL7A (ribosomal protein L7a)
- HSPA1B (heat shock protein family A (Hsp70) member 1B)
- DLAT (dihydrolipoamide S-acetyltransferase)
- PUF60 (poly(U) binding splicing factor 60)
- PDHX (pyruvate dehydrogenase complex component X)
- TUBA1B (tubulin alpha 1b)
- VIM (vimentin)
- PLOD3 (procollagen-lysine,2-oxoglutarate 5-dioxygenase 3)
- GAPDH (glyceraldehyde-3-phosphate dehydrogenase)
- TPM3 (tropomyosin 3)
- HCFC1 (host cell factor C1)
- CDC5L (cell division cycle 5 like)
- SHCBP1 (SHC binding and spindle associated 1)
- RBM14 (RNA binding motif protein 14)
- HSPA12A (heat shock protein family A (Hsp70) member 12A)
- PRKDC (protein kinase, DNA-activated, catalytic subunit)
- HSPA8 (heat shock protein family A (Hsp70) member 8)
- RPL24 (ribosomal protein L24)
- RPS2 (ribosomal protein S2)
- RPS18 (ribosomal protein S18)
- EEF1G (eukaryotic translation elongation factor 1 gamma)
- RRP12 (ribosomal RNA processing 12 homolog)
- SLAIN2 (SLAIN family member 2)
- RIF1 (replication timing regulatory factor 1)
- TOP2A (DNA topoisomerase II alpha)
- ACTB (actin beta)
- XRCC6 (X-ray repair cross complementing 6)
- TUBB (tubulin beta class I)
- TPR (translocated promoter region, nuclear basket protein)
- B3GLCT (beta 3-glucosyltransferase)
- HSPD1 (heat shock protein family D (Hsp60) member 1)
- PSME3 (proteasome activator subunit 3)
- RPL30 (ribosomal protein L30)
- RUVBL1 (RuvB like AAA ATPase 1)
- RASGRF1 (Ras protein specific guanine nucleotide releasing factor 1)
- TP53BP2 (tumor protein p53 binding protein 2)
- RBMXL1 (RBMX like 1)
- H2AC8 (H2A clustered histone 8)
- SF3B3 (splicing factor 3b subunit 3)
- HSPA1L (heat shock protein family A (Hsp70) member 1 like)
- RPL22 (ribosomal protein L22)
- RPL13 (ribosomal protein L13)
- SCRIB (scribble planar cell polarity protein)
- HNRNPU (heterogeneous nuclear ribonucleoprotein U)
- HSP90B1 (heat shock protein 90 beta family member 1)
- HNRNPK (heterogeneous nuclear ribonucleoprotein K)
- MDC1 (mediator of DNA damage checkpoint 1)
- RPS8 (ribosomal protein S8)
- SNRNP200 (small nuclear ribonucleoprotein U5 subunit 200)
- RPL29 (ribosomal protein L29)
- SET (SET nuclear proto-oncogene)
- WDR33 (WD repeat domain 33)
- LMNA (lamin A/C)
- RPS3A (ribosomal protein S3A)
- RACGAP1 (Rac GTPase activating protein 1)
- TARDBP (TAR DNA binding protein)
- FIP1L1 (factor interacting with PAPOLA and CPSF1)
- NUMA1 (nuclear mitotic apparatus protein 1)
- HSPA6 (heat shock protein family A (Hsp70) member 6)
- RPL17P39 (ribosomal protein L17 pseudogene 39)
- RPS16 (ribosomal protein S16)
- DHX37 (DEAH-box helicase 37)
- SMARCC2 (SWI/SNF related BAF chromatin remodeling complex subunit C2)
- SUPT5H (SPT5 homolog, DSIF elongation factor subunit)
- HNRNPR (heterogeneous nuclear ribonucleoprotein R)
- H2BC10 (H2B clustered histone 10)
- PTBP1 (polypyrimidine tract binding protein 1)
- RSBN1L (round spermatid basic protein 1 like)
- KIF2C (kinesin family member 2C)
- PDHA1 (pyruvate dehydrogenase E1 subunit alpha 1)
- DCD (dermcidin)
- SYMPK (symplekin scaffold protein)
- RPS13 (ribosomal protein S13)
- RPL21 (ribosomal protein L21)
- RANBP2 (RAN binding protein 2)
- RPL23A (ribosomal protein L23a)
- MYH9 (myosin heavy chain 9)
- DLST (dihydrolipoamide S-succinyltransferase)
- MATR3 (matrin 3)
- HNRNPC (heterogeneous nuclear ribonucleoprotein C)
- DHX9 (DExH-box helicase 9)
- DYNC1H1 (dynein cytoplasmic 1 heavy chain 1)
- DNAJA1 (DnaJ heat shock protein family (Hsp40) member A1)
- CENPV (centromere protein V)
- HSPA5 (heat shock protein family A (Hsp70) member 5)
- SIN3A (SIN3 transcription regulator family member A)
- RPS15A (ribosomal protein S15a)
- SMC1A (structural maintenance of chromosomes 1A)
- TRPT1 (tRNA phosphotransferase 1)
- DDX5 (DEAD-box helicase 5)
- EEF1A1 (eukaryotic translation elongation factor 1 alpha 1)
- C4B (complement C4B (Chido/Rodgers blood group))
- SLTM (SAFB like transcription modulator)
- HSPA9 (heat shock protein family A (Hsp70) member 9)
- NOC4L (nucleolar complex associated 4 homolog)
- CKAP5 (cytoskeleton associated protein 5)
- PSME3IP1 (proteasome activator subunit 3 interacting protein 1)
- VASP (vasodilator stimulated phosphoprotein)
- RPS23 (ribosomal protein S23)
- SFPQ (splicing factor proline and glutamine rich)
- CLTC (clathrin heavy chain)
- RASSF7 (Ras association domain family member 7)
- CCDC6 (coiled-coil domain containing 6)
- CGREF1 (cell growth regulator with EF-hand domain 1)
- RPL11 (ribosomal protein L11)
- H1-3 (H1.3 linker histone, cluster member)
- DDX21 (DExD-box helicase 21)
- RPS14 (ribosomal protein S14)
- KIF23 (kinesin family member 23)
- RPLP0 (ribosomal protein lateral stalk subunit P0)
- ARHGEF2 (Rho/Rac guanine nucleotide exchange factor 2)
- TOP2B (DNA topoisomerase II beta)
- S100A9 (S100 calcium binding protein A9)
- IGFBP3 (insulin like growth factor binding protein 3)
- DSP (desmoplakin)
- RBM25 (RNA binding motif protein 25)
- TERF2IP (TERF2 interacting protein)
- DSG1 (desmoglein 1)
- RPS6 (ribosomal protein S6)
- HRNR (hornerin)
- HDAC1 (histone deacetylase 1)
- ACTC1 (actin alpha cardiac muscle 1)
- PDHB (pyruvate dehydrogenase E1 subunit beta)
- RPS3 (ribosomal protein S3)
- TUBA3E (tubulin alpha 3e)
- GTF2I (general transcription factor IIi)
- UBR5 (ubiquitin protein ligase E3 component n-recognin 5)
- TBC1D20 (TBC1 domain family member 20)
- HNRNPM (heterogeneous nuclear ribonucleoprotein M)
- CPSF1 (cleavage and polyadenylation specific factor 1)
- U2AF1 (U2 small nuclear RNA auxiliary factor 1)
- RPL6 (ribosomal protein L6)
